decreased size of the Meckel's cartilage
Xenopus laevis, Xenbase phenotype annotations

An abnormal reduction in the size of the Meckel's cartilage.

Identifier: XPO:0103350
Synonyms: abnormally small Meckel's cartilage

Genes whose perturbation gives this phenotype (19):
- atp6v0c.L (ATPase, H+ transporting, lysosomal 16kDa, V0 subunit c L homeolog): mRNA injection PMID:21761475
- atp6v0c.S (ATPase, H+ transporting, lysosomal 16kDa, V0 subunit c S homeolog): mRNA injection PMID:21761475
- chd1.L (chromodomain helicase DNA binding protein 1 L homeolog): morpholino injection PMID:32918369
- chd1.S (chromodomain helicase DNA binding protein 1 S homeolog): morpholino injection PMID:32918369
- fermt2.L (FERM domain containing kindlin 2 L homeolog): morpholino injection PMID:33999995
- fermt2.S (FERM domain containing kindlin 2 S homeolog): morpholino injection PMID:33999995
- hes4.L (hes family bHLH transcription factor 4 L homeolog): morpholino injection PMID:25997789
- hes4.S (hes family bHLH transcription factor 4 S homeolog): morpholino injection PMID:25997789
- htra1.L (htra serine peptidase 1 L homeolog): mRNA injection PMID:38634469
- htra1.S (htra serine peptidase 1 S homeolog): mRNA injection PMID:38634469
- ihh.L (indian hedgehog L homeolog): morpholino injection PMID:22309705
- ihh.S (indian hedgehog S homeolog): morpholino injection PMID:22309705
- rmnd5a.L (required for meiotic nuclear division 5 homolog A L homeolog): morpholino injection PMID:35543155
- rmnd5a.S (required for meiotic nuclear division 5 homolog A S homeolog): morpholino injection PMID:35543155
- serpine2.L (serpin peptidase inhibitor, clade E (nexin, plasminogen activator inhibitor type 1), member 2 L homeolog): morpholino injection PMID:38634469
- serpine2.S (serpin peptidase inhibitor, clade E (nexin, plasminogen activator inhibitor type 1), member 2 S homeolog): morpholino injection PMID:38634469
- sf3b4.L (splicing factor 3b subunit 4 L homeolog): morpholino injection PMID:26874011
- sf3b4.S (splicing factor 3b subunit 4 S homeolog): morpholino injection PMID:26874011
- trio.L (trio Rho guanine nucleotide exchange factor L homeolog): morpholino injection PMID:32366678
